Gene set: PMC10879038__F3
Species: Homo sapiens
Database: Harmonizome dataset PFOCR Pathway Figure Associations 2024
Description: GSK‐3B as a converging point in key signaling pathways regulating BBB integrity post‐stroke (Pathway Figure Optical Character Recognition, )
Study: PMC10879038
Link: https://pfocr.wikipathways.org/figures/PMC10879038__F3.html
Set type: pathway
Association: protein-pathway associations extracted from figures in published literature
Measurement: association by literature curation

Genes (7):
APC, CTNNB1, LRP5, LRP6, TSC1, TSC2, UNC5B
